Organism: Caenorhabditis elegans
Source: Gene Ontology annotations
Aspect: molecular function
Evidence codes: IBA biological aspect of ancestor; IEA electronic annotation

Genes annotated directly (2):
- eftu-2 (Tr-type G domain-containing protein): enables, IBA
- prp-8 (Pre-mRNA-splicing factor 8 homolog): enables, IEA

GO term: U5 snRNA binding
Binding to a U5 small nuclear RNA (U5 snRNA).
Identifier: GO:0030623
Parent terms: is a snRNA binding
